Organism: Homo sapiens
Source: SignatureDB (Staudt laboratory)

Genes (23):
ADAR, CASP1, CCDC50, CD1C, CD24, CTSB, DLEU1, FCRL2, FCRL3, GNPDA1, H2AC6, H2BC12, IFI44, ISG15, LEPROTL1, MARCKS, NEAT1, NLRC3, OAS1, PARP9, PHKB, PTPN12, TNS3

Gene set: SPLENIC MARGINAL ZONE BCELL GT NAIVE AND GC BCELL
